Organism: Mus musculus
Source: RegNetwork

Targets (1408):
1700025G04Rik, 2510039O18Rik, 2900026A02Rik, Abca1, Abca2, Abcc4, Abcd1, Abhd3, Abhd4, Abhd5, Abr, Abtb2, Abtb3, Acaca, Acadvl, Acan, Acbd3, Ache, Acp2, Acrbp, Acsl1, Acss1, Actn4, Acvr2a, Adam12,
Adam19, Adam22, Adamts9, Adcy1, Adcy9, Adgra2, Adgrg2, Adgrg5, Adgrl1, Adipor2, AF529169, Aff2, Aff4, Agl, Ago1, Agpat5, Agps, Ahr, AI464131, AI593442, AI597468, AI846148, Aif1l, Ak2, Ak4,
Akap17b, Akap6, Akt1s1, Akt2, Akt3, Aldh1l2, Aldh4a1, Aldh9a1, Alg2, Alkal2, Alx1, Amot, Amotl1, Ankfy1, Ankib1, Ankle2, Ankrd10, Ankrd13a, Ankrd13b, Ankrd27, Ankrd44, Anks1, Anks1b, Ano5, Antxr2,
Anxa11, Anxa7, Anxa9, Ap1m2, Apba3, Apln, Ar, Arf2, Arfgef2, Arfgef3, Arfip1, Arhgap17, Arhgap39, Arhgef1, Arhgef4, Arhgef6, Arih1, Arl5b, Armc1, Armcx6, Armh3, Arrb1, Arrdc1, Asb1, Ascc2,
Asf1a, Aspa, Atad2b, Atl3, Atmin, Atp1a1, Atp2b4, Atp6v0a2, Atxn1l, Axin1, B230219D22Rik, B4galnt3, B4galt1, B4galt6, Bach2, Bahd1, Barx2, Baz2b, BC013529, BC017612, BC017647, BC046404, Bcat1, Bckdha, Bcl11a,
Bcl11b, Bcl2l11, Bcl2l13, Bcl6, Bcl7a, Bdnf, Bend3, Bicd2, Blmh, Bloc1s6, Bmf, Bmp6, Bmpr1a, Bmpr1b, Braf, Brat1, Brca1, Brd4, Brwd3, Btbd10, Btg2, C1galt1, C9orf72, Ca10, Ca3,
Cacfd1, Cacna1e, Cacna2d1, Cacna2d2, Cacnb2, Cacnb4, Cacng5, Cacul1, Cadm1, Cadps, Calcoco1, Calu, Camta1, Cand2, Capn1, Capn2, Capn6, Carnmt1, Casc3, Cask, Caskin1, Casq2, Cav1, Cbfb, Cbln4,
Cbx2, Cc2d1b, Ccdc117, Ccdc177, Ccdc28a, Ccdc50, Ccdc6, Ccdc86, Ccdc89, Ccdc92b, Ccna2, Ccnd2, Ccny, Ccsap, Cd151, Cd164, Cd34, Cdc14b, Cdc42ep3, Cdh2, Cdh4, Cdh9, Cdk13, Cdk6, Cdr2l,
Cebpa, Cebpg, Celf1, Celsr3, Cep350, Cep43, Cers2, Cgn, Chic1, Chic2, Chmp2b, Chodl, Chp1, Chrd, Chst1, Chst14, Chsy1, Chuk, Cisd1, Cldn10, Cldn11, Cldn25, Clic6, Clip3, Clmn,
Clmp, Clock, Cmtm6, Cmtr2, Cnep1r1, Cnksr3, Cnn3, Cnot1, Cnot2, Cntn1, Cntn3, Col12a1, Col4a1, Col5a1, Commd10, Copz1, Cotl1, Cpd, Cpeb1, Cpne5, Cpox, Cpt1a, Crat, Creb1, Crebrf,
Crtc3, Crybg3, Csnk1g1, Cspp1, Cstf2, Cstf3, Ctdsp1, Ctdsp2, Ctdspl, Ctnnd1, Ctns, Ctxn1, Cul5, Cxadr, Cxcl12, Cyyr1, Dact1, Dapk1, Dclre1a, Dcp1a, Dctn4, Ddx10, Ddx31, Ddx3x, Ddx3y,
Ddx5, Ddx6, Dennd1b, Desi2, Dgat2, Dgke, Dhcr24, Dhrs1, Diaph1, Diaph2, Dicer1, Dio2, Dipk2a, Dlg5, Dll4, Dlx2, Dlx5, Dmd, Dmrt1, Dmrta1, Dmxl1, Dnajb4, Dnajc1, Dnajc28, Dnase2a,
Dnm2, Dock5, Dok2, Dpf2, Dpy19l3, Dpysl5, Dram1, Drd3, Dsg2, Dtna, Dtx4, Dusp10, Dusp3, Dusp6, Dync1li2, Dyrk1a, Dzip3, E130308A19Rik, E2f3, E2f5, E2f6, E2f7, Eaf1, Ebf3, Ece1,
Eci2, Edc4, Edem1, Edn2, Ednrb, Edrf1, Eea1, Efhd1, Efnb1, Efnb2, Efnb3, Egr1, Egr2, Eif1ad, Eif3b, Elapor2, Elk3, Elk4, Ell2, Elovl1, Elovl5, Emb, Emc10, Emc3, Eml5,
Eml6, Enpp4, Entpd5, Eny2, Epc1, Epha2, Epha7, Epn2, Eps8, Ercc6l, Ercc8, Erf, Ern1, Esyt2, Etf1, Etfb, Etnk1, Ets1, Etv1, Etv3, Evi5, Extl3, Eya1, Eya2, Eya3,
Eya4, Ezh2, Fa2h, Fam117a, Fam171a1, Fam174a, Fam174b, Fam177a, Fam199x, Fam219b, Fam234a, Fam53b, Fam76b, Fam78a, Fam78b, Fam81a, Fank1, Far1, Farp1, Fbrsl1, Fbxo10, Fbxo27, Fbxo28, Fbxo30, Fbxo38,
Fbxo42, Fcho2, Fchsd2, Fermt2, Fgfr2, Fhip1a, Fhip2b, Fkbp1b, Fli1, Flot1, Flot2, Flrt3, Fmn1, Fmn2, Fmnl2, Fmr1, Fnbp1, Fnbp1l, Fndc10, Fosl2, Foxa2, Foxc1, Foxq1, Fpgs, Fras1,
Frmd4a, Frmd4b, Frs2, Fstl1, Fstl5, Fubp1, Furin, Fxr1, Fxr2, Fzd4, Fzd5, G3bp1, G3bp2, Gabpb1, Gabpb2, Galc, Galnt1, Galnt10, Galnt12, Galnt4, Galnt9, Gapvd1, Garem1, Gas1, Gas2,
Gas2l1, Gata6, Gatm, Gbp5, Gcdh, Gch1, Gdap1l1, Gdap2, Gfpt2, Gga1, Gga2, Git2, Glce, Gli3, Glis2, Glt8d1, Gltp, Glycam1, Gm13749, Gmcl1, Gmfb, Gna13, Gnai1, Gnai2, Gnai3,
Gnal, Gnaq, Gng10, Gng2, Gnpda2, Golm2, Golt1a, Gpam, Gpd2, Gpm6b, Gpr101, Gpr152, Gpr153, Gprc5c, Gpt2, Grb2, Greb1l, Gria2, Gria3, Gria4, Grsf1, Gsk3b, Gsn, Gss, Gtf2a1,
Gtf2e1, Gucd1, Gys1, Gzf1, Gzmn, Hadh, Hadha, Hadhb, Hars2, Haus4, Hebp2, Hectd2, Hepacam2, Hic1, Hif1an, Hip1, Hipk1, Hivep1, Hivep2, Hivep3, Hlf, Hmgcr, Hmgxb4, Hnrnpa2b1, Hoxa5,
Hoxb1, Hspb8, Htatip2, Htr2c, Htra1, Ice2, Ide, Iffo2, Ifi203, Ift56, Igdcc4, Igf2bp1, Ikzf2, Ildr2, Ilf3, Impact, Inava, Inf2, Ino80d, Inpp4b, Insig2, Insm1, Ints15, Ints6l, Ip6k2,
Ipo8, Iqgap1, Iqgap2, Irak3, Irf1, Irf2bpl, Ist1, Itga3, Itga7, Itgae, Itgb1, Itm2c, Itpr3, Itprid2, Itsn2, Jade1, Jag1, Jakmip1, Jam2, Jazf1, Kank1, Kat7, Katna1, Katnbl1, Kcna1,
Kcnj2, Kcnk10, Kcnk2, Kcnk3, Kcnq5, Kcns2, Kctd5, Kif16b, Kif21b, Kif26a, Kif26b, Kif2a, Kif3a, Klf4, Klf6, Klhl17, Klhl24, Klhl32, Kmt2a, Kpna3, Kpna4, Kpnb1, Krt33a, Krtap3-3, L2hgdh,
Lamc1, Larp4b, Lclat1, Lcp1, Ldlrap1, Lemd2, Lemd3, Lhx2, Limch1, Limd2, Lims1, Lin28b, Lingo3, Lipa, Lipe, Litaf, Lman1, Lman2l, Lmbrd1, Lmf2, Lmna, Lmnb1, Lmo3, Lmo4, Lnpk,
Lnx2, Lonrf1, Loxhd1, Lpcat3, Lpin1, Lpp, Lrch4, Lrfn5, Lrig1, Lrp6, Lrp8, Lrrc1, Lrrc3, Lrrc52, Lrrc57, Lrrc58, Lrrfip2, Luc7l2, Lysmd3, Macf1, Magi1, Magt1, Maml1, Man2a1, Map1b,
Map2k4, Map3k1, Map3k11, Map3k2, Map3k3, Map7, Mapk10, Mapk14, Mapk4, Mapk7, Mapre1, Marchf8, Marf1, Marveld1, Mat2a, Mboat2, Mcf2, Mdk, Mecom, Mecp2, Med12l, Med26, Meox2, Metap2, Mga,
Mgat4a, Mical2, Mid1ip1, Mims1, Mitf, Mkx, Mlec, Mllt3, Mob1b, Mphosph9, Mpzl1, Mpzl3, Mrps23, Mtdh, Mtm1, Mtmr10, Mtmr12, Mtmr6, Mtpn, Mtr, Mvp, Myadm, Mycbp, Myh10, Myh9,
Mylip, Mylk2, Myo10, Myo1c, Myo1e, Myo5a, Myo9a, Myrf, Myrip, Myzap, Nacc1, Nacc2, Nap1l3, Nap1l5, Napa, Narf, Nat8l, Natd1, Nav1, Nav2, Ncapg2, Ncf1, Nck2, Nckipsd, Ncoa2,
Ncoa4, Ncoa7, Ndst1, Nectin2, Nectin4, Negr1, Nek9, Nemp2, Neurl1b, Neurod1, Neurog3, Nf1, Nfat5, Nfatc1, Nfatc2, Nfatc3, Nfia, Nfib, Nfic, Nfkbib, Nhlh1, Nhlrc2, Nhsl2, Niban2, Nipa1,
Nkap, Nkrf, Nme4, Nol4, Nomo1, Npat, Nploc4, Nptn, Nr1d2, Nr3c1, Nr3c2, Nr4a1, Nr5a2, Nras, Nrcam, Nrep, Nrp2, Nrxn1, Nsd3, Nsmaf, Nsun2, Nthl1, Nudcd2, Nudt16l1, Nufip2,
Numa1, Numbl, Nxn, Nxt2, Oaf, Ogfod3, Onecut2, Onecut3, Opn3, Orc2, ORF61, Osbp, Osbpl11, Osbpl6, Osbpl7, Osbpl8, Otud1, Otud4, Otud7b, Ovol1, Ovol2, Oxsr1, P2rx7, P4ha1, P4ha2,
Pabir2, Pafah1b1, Pam, Pan3, Pank3, Papolg, Papss2, Paqr8, Paqr9, Parp16, Parp9, Pax3, Pcdh1, Pcdh17, Pcdh19, Pcdh8, Pcdh9, Pcdha10, Pcdha11, Pcdha12, Pcdha9, Pcdhac1, Pcdhac2, Pcsk6, Pcyox1,
Pdcd6, Pde2a, Pde4a, Pde4b, Pde5a, Pdik1l, Pdpk1, Pdxk, Pdzd2, Pea15a, Peak1, Pecr, Peg10, Pemt, Pgf, Pgm2, Pgrmc2, Phex, Phf19, Phf6, Phip, Phka1, Phldb1, Phtf2, Pi4k2b,
Pid1, Piezo2, Pigh, Pik3c2a, Pik3ca, Pik3ip1, Pim1, Pip4k2a, Pip4k2c, Pip5k1a, Pipox, Pitpna, Plagl2, Plcb1, Plec, Plekhf2, Plekhh1, Plekhh2, Plekhm3, Plod2, Plod3, Plp2, Plscr3, Plxna3, Plxnb2,
Pnkd, Pnma8a, Pnn, Pnpla2, Poc1b, Poglut1, Polr3g, Pou2f3, Ppfibp2, Ppif, Ppl, Ppm1f, Ppp1r13l, Ppp1r1b, Ppp1r3b, Ppp1r3d, Ppp2r5d, Ppp2r5e, Ppp6r3, Pptc7, Prdm13, Prdm2, Prdx6, Prkag2, Prkd1,
Prlr, Prpf38b, Prps1, Prr14l, Prr3, Prr32, Prr5l, Prrc1, Prrg3, Prrx1, Prtg, Pskh1, Psrc1, Ptbp1, Ptbp2, Ptbp3, Pter, Ptpn1, Ptpn11, Ptpn12, Ptpn14, Ptpn4, Ptpn9, Ptprd, Ptpre,
Ptprj, Ptprz1, Pttg1ip, Pus10, Pus3, Qki, Qser1, Qsox1, Rab10, Rab11a, Rab11fip1, Rab11fip5, Rab14, Rab27a, Rab2a, Rab34, Rab38, Rab3d, Rab43, Rab5if, Rab6a, Rad17, Rala, Ralbp1, Ralgapb,
Ralgds, Ralgps2, Ranbp10, Rap2a, Rap2b, Rapgef1, Rapgef2, Rarg, Rasef, Rasgef1a, Rasgrf1, Rassf1, Rassf3, Rassf5, Raver1, Raver2, Rb1cc1, Rbl1, Rbm24, Rbm33, Rbms1, Rbms3, Rcan1, Rcc2, Rcor1,
Rdh10, Rdh11, Reep1, Reep2, Rela, Relch, Rere, Retreg1, Rffl, Rfx1, Rfx4, Rfx5, Rgs9, Rhbdf1, Rhbdl3, Rhog, Rhoq, Rhou, Rilpl1, Rlim, Rnase4, Rnf11, Rnf114, Rnf128, Rnf135,
Rnf144a, Rnf19a, Rnf216, Rnpepl1, Ro60, Rock1, Rock2, Ror2, Rph3al, Rpia, Rpp25l, Rps6ka1, Rps6ka4, Rps6kb1, Rps6kc1, Rps6kl1, Rpusd1, Rragd, Rras, Rrbp1, Rsrc2, Rsu1, Rtn3, Rufy1, Rufy3,
Runx2, Rwdd4a, Rxra, Rybp, Ryr1, Ryr2, Ryr3, Sack1h, Sall4, Samd4, Samd4b, Sash1, Sbk1, Sbno2, Scamp2, Scd1, Scd2, Scgb2b2, Scn2b, Scn4b, Sdc4, Sdf2l1, Sdk1, Sec13, Sec24a,
Sec61a2, Selenoi, Selenos, Sema5a, Sema6a, Sema6d, Septin10, Septin11, Septin9, Serinc2, Serp1, Sertad2, Sertad3, Sertad4, Sertad4b, Sestd1, Setbp1, Sfrp5, Sft2d2, Sfxn1, Sgcz, Sgk1, Sgms1, Sgpl1, Sgpp1,
Sgsm2, Sh3bp5l, Sh3kbp1, Sh3rf1, Shc1, Shc4, She, Shkbp1, Shpk, Sirt1, Six4, Skap2, Ski, Slain2, Slc10a7, Slc12a1, Slc12a2, Slc12a5, Slc12a9, Slc15a4, Slc16a1, Slc16a10, Slc16a13, Slc17a5, Slc1a4,
Slc22a5, Slc25a1, Slc25a13, Slc25a37, Slc25a39, Slc27a1, Slc29a1, Slc2a13, Slc30a10, Slc30a7, Slc31a1, Slc31a2, Slc35a4, Slc35b2, Slc35f3, Slc35f5, Slc35g1, Slc38a12, Slc39a9, Slc40a1, Slc44a5, Slc48a1, Slc4a7, Slc4a8, Slc50a1,
Slc5a3, Slc66a3, Slc6a15, Slc6a2, Slc6a5, Slc71a2, Slc7a1, Slc7a14, Slc7a8, Slc9a2, Slc9a6, Slc9a9, Slc9c1, Slc9d1, Slco5a1, Slf2, Slit1, Slitrk3, Slitrk4, Slitrk5, Slitrk6, Smad5, Smarcad1, Smcr8, Smox,
Smpd3, Snai2, Sncaip, Snip1, Snta1, Sntb2, Snx17, Snx18, Snx30, Snx4, Snx5, Snx6, Socs5, Sorcs1, Sord, Sos1, Sos2, Sox8, Sox9, Sp1, Sp2, Sp3, Specc1l, Spidr, Spink12,
Spire1, Spock3, Spry1, Sptbn1, Sptlc1, Sptlc2, Spty2d1, Srek1, Srgap3, Srpk3, Srsf6, Sspn, St3gal1, St8sia1, St8sia2, St8sia4, Stag2, Stard7, Stat3, Stat6, Stc1, Steap3, Stimate, Stk11, Stk26,
Stk35, Stk38, Stk39, Stk4, Strn3, Stx2, Styx, Suclg2, Suco, Sugt1, Sumf1, Surf4, Susd6, Svbp, Svil, Sycp1, Syncrip, Syne1, Synpo, Sypl1, Tacc1, Tacc2, Tada2b, Tal1, Tamalin,
Tanc2, Tbc1d1, Tbc1d9b, Tbr1, Tbx19, Tcf21, Tcf3, Tcf4, Tdg, Tead1, Tecpr2, Tent4b, Terb1, Tet3, Tex55, Tfap4, Tfcp2l1, Tfdp2, Tfeb, Tfrc, Tgfbr1, Thap2, Thrb, Thumpd1, Tia1,
Timd4, Tjp1, Tjp2, Tle4, Tle5, Tln1, Tm7sf2, Tmcc3, Tmed1, Tmed10, Tmem109, Tmem117, Tmem134, Tmem150a, Tmem168, Tmem178, Tmem178b, Tmem184b, Tmem198b, Tmem245, Tmem260, Tmem87b, Tmod1, Tmod2, Tnfsf11,
Tnrc6b, Tob2, Tom1l1, Tomm34, Top3a, Tor1aip2, Tor3a, Tpcn2, Tpk1, Tpst2, Traf3, Traf6, Trappc10, Trf, Trib3, Trim39, Trmt6, Trp53bp1, Trp53inp1, Trp53inp2, Trps1, Tsc22d1, Tsc22d4, Tsen54, Tshz1,
Tsku, Tspan15, Tspoap1, Ttc3, Ttc7, Ttc9, Ttl, Ttll5, Tub, Tubb4a, Tubg1, Twsg1, Txlna, Ube2b, Ube2g1, Ube2o, Ube3a, Ube4a, Ubn1, Ubn2, Ubr7, Ulk2, Unc119b, Upf3b, Upp1,
Usf3, Usp1, Usp2, Usp30, Usp38, Usp45, Usp48, Usp49, Usp9x, Vamp3, Vamp4, Vat1, Vat1l, Vcan, Vcf1, Vezf1, Vim, Vps13a, Vps35, Vps37b, Vps37c, Vps4b, Vsnl1, Vstm4, Vwc2l,
Wasf1, Wdfy1, Wdr44, Wdr48, Wdr81, Wipf1, Wipf2, Wnk1, Wtap, Xrcc6, Yeats2, Yipf6, Yju2b, Yme1l1, Yod1, Ythdf3, Zbed4, Zbtb11, Zbtb39, Zbtb7b, Zbtb7c, Zcchc14, Zcchc24, Zdhhc20, Zfand3,
Zfp113, Zfp148, Zfp189, Zfp219, Zfp239, Zfp275, Zfp276, Zfp287, Zfp292, Zfp326, Zfp36l1, Zfp36l2, Zfp449, Zfp503, Zfp592, Zfp608, Zfp661, Zfp687, Zfp706, Zfp740, Zfp831, Zfp9, Zfyve16, Zfyve27, Zkscan3,
Zkscan4, Zkscan8, Zmat3, Zmpste24, Znrf3, Zpbp2, Zranb2, Zscan22

Regulator: mmu-miR-124-3p
